Gene list: PMC10990754__F1
Species: Homo sapiens
Database: Harmonizome dataset PFOCR Pathway Figure Associations 2024
Description: Various intracellular signaling molecules and pathways involved in HSCR (Pathway Figure Optical Character Recognition, )
Study: PMC10990754
Link: https://pfocr.wikipathways.org/figures/PMC10990754__F1.html
Set type: pathway
Association: protein-pathway associations extracted from figures in published literature
Measurement: association by literature curation

Genes (19):
- ARTN (artemin)
- IHH (Indian hedgehog signaling molecule)
- NRG1 (neuregulin 1)
- PSPN (persephin)
- PROKR2 (prokineticin receptor 2)
- SOX10 (SRY-box transcription factor 10)
- SHH (sonic hedgehog signaling molecule)
- GDNF (glial cell derived neurotrophic factor)
- NTF3 (neurotrophin 3)
- GFRAL (GDNF family receptor alpha like)
- RET (ret proto-oncogene)
- ZEB2 (zinc finger E-box binding homeobox 2)
- NRTN (neurturin)
- SEMA3C (semaphorin 3C)
- PHOX2B (paired like homeobox 2B)
- SEMA3D (semaphorin 3D)
- PROKR1 (prokineticin receptor 1)
- KIFBP (kinesin family binding protein)
- PROK2 (prokineticin 2)
